# negative regulation of interleukin-1 beta production

Organism: Mus musculus
Source: Gene Ontology annotations
Aspect: biological process
Evidence codes: IBA biological aspect of ancestor; IDA direct assay; IEA electronic annotation; IMP mutant phenotype; ISO sequence orthology; ISS sequence or structural similarity

Any process that stops, prevents, or reduces the frequency, rate, or extent of interleukin-1 beta production.

Genes annotated directly (20):
- Serpinb1b (serine (or cysteine) peptidase inhibitor, clade B, member 1b): involved in, IMP PMID:30692621; IBA; IEA; ISO
- Nlrc3 (NLR family, CARD domain containing 3): involved in, IMP PMID:22863753
- Chrna7 (cholinergic receptor, nicotinic, alpha polypeptide 7): acts upstream of or within, IMP (negatively regulates interleukin-1 beta production) PMID:12508119
- Trem2 (triggering receptor expressed on myeloid cells 2): involved in, IMP PMID:28592261
- Pml (promyelocytic leukemia): involved in, IMP PMID:24407287
- Ghrl (ghrelin): involved in, ISS; ISO; IEA
- Ghsr (growth hormone secretagogue receptor): involved in, ISS; IEA; ISO
- Elf4 (E74 like ETS transcription factor 4): involved in, IMP PMID:34326534; IEA; ISO
- Acp5 (acid phosphatase 5, tartrate resistant): acts upstream of or within, IMP (negatively regulates interleukin-1 beta production) PMID:11168643
- Cptp (ceramide-1-phosphate transfer protein): involved in, IMP PMID:29164996; IEA; ISO
- Spag11a (sperm associated antigen 11A): acts upstream of or within, IDA PMID:22535201
- Zc3h12a (zinc finger CCCH type containing 12A): involved in, IDA PMID:21616078
- Errfi1 (ERBB receptor feedback inhibitor 1): involved in, ISO; IEA
- Arrb2 (arrestin, beta 2): involved in, IMP PMID:16378096
- Tnfaip3 (tumor necrosis factor, alpha-induced protein 3): acts upstream of or within, ISO PMID:28094437 | involved in, IMP PMID:18006655; IMP PMID:18342009; IEA
- Gstp1 (glutathione S-transferase, pi 1): involved in, IDA PMID:18962899; ISO
- Serpinb1a (serine (or cysteine) peptidase inhibitor, clade B, member 1a): involved in, IMP PMID:30692621; IBA; IEA; ISO
- Git1 (GIT ArfGAP 1): involved in, IMP PMID:32460388
- Rad21 (RAD21 cohesin complex component): involved in, ISO; IEA
- Serpinb1c (serine (or cysteine) peptidase inhibitor, clade B, member 1c): involved in, IMP PMID:30692621; IBA; IEA; ISO

Genes annotated directly: involved in, ISO (8):
Aqp4 Cx3cr1 Gdnf Gstp2 Gstp3 Mefv Nlrp3 Siglech

Genes annotated directly: involved in, IEA (5):
- Gltpd2 (glycolipid transfer protein domain containing 2)
- Serpinb3a (serine (or cysteine) peptidase inhibitor, clade B (ovalbumin), member 3A)
- Serpinb3b (serine (or cysteine) peptidase inhibitor, clade B (ovalbumin), member 3B)
- Serpinb3c (serine (or cysteine) peptidase inhibitor, clade B, member 3C)
- Serpinb3d (serine (or cysteine) peptidase inhibitor, clade B (ovalbumin), member 3D)

Genes annotated directly: involved in, IEA; ISO (4):
Apoa1 Ffar1 Ffar4 Igf1

Identifier: GO:0032691
Synonyms: down regulation of interleukin-1 beta production; down-regulation of interleukin-1 beta production; downregulation of interleukin-1 beta production; negative regulation of IL-1 beta production
Parent terms: is a regulation of interleukin-1 beta production; is a negative regulation of interleukin-1 production
Regulates: negatively regulates interleukin-1 beta production
